temperature-gated ion channel activity
Bos taurus, Gene Ontology annotations

Enables the transmembrane transfer of an ion by a channel that opens in response to a temperature stimulus (e.g. exposure to a temperature range different than the optimal temperature for that organism).

Identifier: GO:0097603
Synonyms: temperature gated ion channel activity; temperature-activated ion channel activity; temperature-dependent ion channel activity
Parent terms: is a monoatomic ion channel activity; is a gated channel activity
Child terms with annotated genes: temperature-gated cation channel activity (1)
Aspect: molecular function
Evidence codes: IEA electronic annotation

Genes annotated directly (1):
- TRPV1 (transient receptor potential cation channel subfamily V member 1): enables, IEA

Further genes annotated to more specific terms (1):
TRPA1
